Structure: gustatory receptor neuron B1 of the terminal organ dorsolateral group
Species: Drosophila melanogaster
Database: Alliance of Genome Resources curated wild-type expression
Description: Larval gustatory receptor neuron of the terminal organ dorsolateral group. This neuron has a cell body in the dorsal organ ganglion and innervates the dorsomedial papilla of the terminal organ (Rist and Thum, 2017). There is one of these cells per hemisphere and it expresses Gr33a and Gr66a (Kwon et al., 2011).
Identifier: FBbt:00047453
Parent terms: is a sensory neuron of campaniform sensillum; is a gustatory receptor neuron of terminal organ dorsolateral group

Genes expressed here (2):
- Gr33a (Gustatory receptor 33a): (third instar larval stage, in situ reporter) PMID:25497433; (third instar larval stage, in situ reporter) PMID:27555807
- Gr66a (Gustatory receptor 66a): (third instar larval stage, in situ reporter) PMID:27555807
